Organism: Homo sapiens
Source: MSigDB 2026.2.Hs, GO biological process

Members (52):
HYAL2, CHP1, CHP2, TARDBP, FERMT1, LEP, UFM1, SMAD3, CD36, JAK2, NUP58, PIK3R1, SIRT6, PIK3R2, YWHAB, AKT1, JUP, XBP1, ECT2, PRKD1, EFCAB7, TPR, ZIC1, EP300, IPO5,
HDAC3, MAVS, BAG3, ZPR1, YWHAE, APOD, ZC3H12A, FLNA, SUMO1, MDFIC, SUFU, HCLS1, CABP1, CDH1, NFKBIA, HSP90AA1, DMAP1, UBR5, CDK1, RAB23, TGFB1, TRIM28, FAM170A, PRKCD, RBM22,
BMP4, RAN

Gene list: GOBP_REGULATION_OF_PROTEIN_IMPORT_INTO_NUCLEUS
regulation of protein import into nucleus
Exact source: GO:0042306
